GO term: all-trans retinoic acid 3,4-desaturase activity
Species: Macaca mulatta
Database: Gene Ontology annotations
Description: Catalysis of the reaction: all-trans-retinoic acid + 2 H+ + O2 + 2 reduced [adrenodoxin] = all-trans-3,4-didehydro retinoic acid + 2 H2O + 2 oxidized [adrenodoxin].
Identifier: GO:0061898
Parent terms: is a oxidoreductase activity, acting on paired donors, with incorporation or reduction of molecular oxygen
Aspect: molecular function
Evidence codes: IBA biological aspect of ancestor

Genes annotated directly (1):
- CYP27C1 (cytochrome P450 family 27 subfamily C member 1): enables, IBA
